18321301-Table2b
Homo sapiens, Enrichr library GeneSigDB

Study: PMID:18321301
Set type: gene signatures transcribed from tables of published papers
Resource: https://pubmed.ncbi.nlm.nih.gov/22110038/

Genes (28):
- ADAMDEC1 (ADAM like decysin 1)
- AL162458.1
- C3 (complement C3)
- CCL18 (C-C motif chemokine ligand 18)
- COX5B (cytochrome c oxidase subunit 5B)
- CXCL2 (C-X-C motif chemokine ligand 2)
- FAM3D (FAM3 metabolism regulating signaling molecule D)
- HCLS1 (hematopoietic cell-specific Lyn substrate 1)
- HLA-DMA (major histocompatibility complex, class II, DM alpha)
- HLA-DOA (major histocompatibility complex, class II, DO alpha)
- HLA-DPA1 (major histocompatibility complex, class II, DP alpha 1)
- HLA-DQA2 (major histocompatibility complex, class II, DQ alpha 2)
- HLA-DQB1 (major histocompatibility complex, class II, DQ beta 1)
- HLA-DRA (major histocompatibility complex, class II, DR alpha)
- HLA-DRB1 (major histocompatibility complex, class II, DR beta 1)
- HLA-DRB4 (major histocompatibility complex, class II, DR beta 4)
- IGHG1 (immunoglobulin heavy constant gamma 1 (G1m marker))
- KLRB1 (killer cell lectin like receptor B1)
- KYNU (kynureninase)
- LTF (lactotransferrin)
- MRPL41 (mitochondrial ribosomal protein L41)
- NDRG1 (N-myc downstream regulated 1)
- PTPRC (protein tyrosine phosphatase receptor type C)
- RAB5C (RAB5C, member RAS oncogene family)
- RAC2 (Rac family small GTPase 2)
- TNFAIP2 (TNF alpha induced protein 2)
- UBD (ubiquitin like modifier D)
- VCAM1 (vascular cell adhesion molecule 1)
